# mmu-miR-486

Organism: Mus musculus
Source: Enrichr library TargetScan microRNA 2017
Set type: predicted targets of a microRNA
Resource: http://www.targetscan.org/

Genes (1649):
Rfx5 Htr2c Slco2b1 Pcsk6 Kxd1 Slc8a1 Trmt9b Bag3 Fmn1 Chat Aars2 Cbx1 Ttyh1 Katnal1 Atp1b2 Dclk3 Mmp19 Tmem8b Ankib1 Scamp5 Klhl14 EYS Daam2 Tcf4 Plekhg1
Mmp14 ZNF274 Csrnp3 Cntnap2 Mecp2 Dmrt1 Isca1 Man2a2 Cacna2d4 Zfp217 Bahcc1 Gcn1 Lrp6 Ptafr Mlec Canx Wnt16 C8ORF44 Ss18l1 Cdx1 Rap1gds1 Tns4 H3f3b Pi4k2b Bsn
Pdgfd Htt Elmod2 Azi2 Fgf2 Abcg5 Lonrf2 Clcn4 Tceal6 Aff1 KIAA1211 Cnga3 Slc12a3 Klhl8 Pax5 Arpp21 Shtn1 Adamts5 Ankrd12 Adcy2 Il10ra Kcnip4 Cfap100 Nf1 Dock4
Klhl28 Caln1 B4galt6 Atf5 G3bp2 Thap6 Adgrf2 Gpat4 Polr1f Dusp26 Pdk2 Stk10 Slc12a5 Twf2 Krt85 Fut1 Mapk8ip1 Cntn2 Slc10a7 Rbsn Fignl2 Grid1 Spns2 Klhl42 Man1a2
KLLN Fam78a Vcl Zfp24 Hecw2 Ivl Btf3 Tdo2 Stpg1 Kif26a Hspa12b Cdk6 Pitpnm2 Adcyap1 Odf2 Fcrl1 Map2k4 Maml3 Ap1ar Ctdspl Cldn4 Mybl1 Adcy7 Cilp2 Serpinb5
Cav2 Crebrf Zfp365 C19ORF12 Scn2b Krtap7-1 Ubr3 Dennd5b Gstz1 Cnnm2 Appl1 Pate2 Chrne Igfbp2 Ndufc2 Rnf213 Jade1 Zfp148 Pthlh Lgals8 Rgs10 Entpd4 Trarg1 Adora2b Gid4
Gata5 Nabp1 Vwa8 Ptprb Cul3 Lgr4 Cdk15 Smad1 Erc1 Sap130 Rnf40 Lmln Dgkq Adgrg3 Cct6a Phc3 Kif12 Fabp3 Hs6st3 Astn2 Map9 C8ORF37 Phf14 Slc34a2 Chuk
Maml1 Gramd2a Smad2 Slc35f2 Tmem167 Parp11 Pold3 Il2rb Lratd1 Ssr1 Ntrk3 Nfam1 C11ORF57 Kif3b St6gal2 Shroom4 Erich3 Qki Nbea Mfsd8 Orc4 Tmem170b Crhr2 Reep1 Nmt1
Ankrd52 Nr1d2 Armc9 Osm Onecut2 Cdc7 Bend4 Mtss2 Slc24a3 Dcc Abcc6 Fgf9 Pdcd4 Commd9 Tbc1d4 Rcbtb1 Prpf40a Kctd1 Tmem164 Zscan26 Stx1b Zmynd11 Dyrk1a Ct55 Kng1 Alkbh3
Ermap Gabra4 Zkscan3 Col1a2 Ttll4 Mrtfb Fam3a Lrp8 Polr2m Fgd4 Rragd Elfn2 Ndc1 Eppin Nrk Arl6ip1 Bend3 Rufy3 Il22ra1 Ece1 Desi2 Hectd4 Hdac7 Hpcal1 Rbak
Gdi2 Tent5a Cntnap4 Rest Tob1 Zc3h12d Kitl Parm1 Bcl9l Mbnl3 C19ORF73 Mier1 Orai2 Kbtbd8 Pag1 Nr2c2 Fbxo36 Cd99l2 Cnr1 Retreg3 Cep350 Nanos2 Synm Kpna4 C8ORF44-SGK3
Prdm9 Mcl1 Dact1 Igdcc4 Vcpkmt Dennd2b Tmem183a Irs2 Fbxl14 Diaph1 Prkch Mkln1 Zc3hav1 Rasl12 Tcf24 Pou2f1 Pkhd1l1 Trpm8 C6ORF223 C14ORF119 Ezr Amotl1 Fstl5 C1ORF116 Ccdc170
Zmpste24 TPTE2 Pdpk1 Tbx4 Cdcp1 Crls1 Insyn2a Arhgap11a Ptpro Ptprt Jakmip3 Vangl1 Trim44 Pcgf5 Mest Desi1 Zfp146 Zfp74 Prelid2 Sorcs1 Axin2 Slc25a25 Tfap2b Tmem182 Acp5
Awat2 Actr1a Camk2a Dmd Plaa Baiap2l1 Susd3 Gpc1 Ccnq Gimap6 Nfia Gipc3 Suds3 Gfpt1 Syngr3 Opa1 Exd2 Stc1 Slc4a4 Igf1r Tbc1d5 Srsf1 Mxi1 Trak1 Sorl1
Nipbl Cacng4 Tbc1d2b Tbc1d20 Grik3 Zfp687 Mrps27 Adamts13 Gdf2 Ankrd46 Sprtn Atpaf1 2510039O18Rik Tbx22 Phyhipl Gabra1 Larp1b Crh Ccdc186 Nod1 C16ORF52 Pcyox1 Actb Trim56 Epo
Ypel2 Pmpcb Nudcd1 Rbm14 Mrpl46 Prrc2c Rnf43 Pabir2 Agrn Airim Cep85 Tanc1 Saxo6 Gabrb3 Mtf1 Naa30 Tbx2 Rgsl1 Ubxn10 Col8a2 Pop5 Fgf11 Nupr1 Ppat Accs
Adam21 Zfp770 TCEAL2 Amhr2 Rgl1 Sort1 Mucl3 Myo6 Nme9 Cers6 Pomt2 P2ry13 Hpgd Mex3a TCEAL4 Adam11 Adgrg5 C16ORF82 Dync1i1 Rsu1 Col12a1 C1ORF216 Rhod St8sia4 E2f5
Yrdc Dnajc5 Nfib Cab39 Bdkrb2 Fbxw9 Ssh2 Dlg5 E2f6 Slc12a1 Enpp1 Arhgef33 Atxn7l1 Ddx31 Sv2b Cbll1 Myh11 Peli3 St14 Abcc5 Dock3 Tmem167b Fam120c Cmtm4 Ppp1r15b
Pla2g3 Vwa1 Nkd1 Iqcj Igf2bp3 Xpnpep2 Pdpn Lrch1 Tmem115 Dkk2 Zc3h12c Ptpmt1 CYP2C9 Fnip1 Amacr Stau1 Rwdd4a Mcmbp Gabre Cbr4 Rmnd5a Ddx5 Muc20 Tmtc1 CES2
Rgs5 Fhl3 Emid1 Prune2 Wwox Vps26a Cdk14 Itprid2 Rdh10 Mxd4 Cox8c Zfp507 Lsamp Hectd2 Cacul1 Gli3 Ereg Golm2 Sp5 Syt11 Naa25 Ppp3cb Cdc42se1 Slc26a9 Csn2
Vma12 Tenm2 Rrm2b Igf1 Fam161b Dennd2d Zdhhc3 Dpy19l3 Tent5d Cggbp1 Lmx1b Tnni1 Pacsin1 Vamp1 CLLU1 Sox12 Lpp Slc9a6 Myo5b D630045J12Rik Tmx1 Slc24a2 C1ORF198 Thap1 Adam12
Rngtt Ppm1e Zc3h12b Nlrc5 ZNF606 Prok2 Calhm1 Map4k2 Inpp4a Lnx2 Foxp1 Phox2b Dnhd1 Pclo Ccdc3 Kcnq3 Epha5 Fuca2 Gxylt1 Nicn1 Cables2 Cfap161 Myzap Tmod2 Uaca
Fam110b Siglec1 Ccdc141 Nucb1 Pogk Nf2 Dync1i2 Gda Slc25a16 Pdgfrb Syngr1 Pcca Cilk1 Rnf26 Septin11 Tmem26 Dock8 Agfg1 Txlng Cdc25a Arf4 Phf21a Ap1g1 Pla2g4e Epha3 Rnpepl1
Itgbl1 Phlda1 Zc3h13 Mecom Smim3 Kdm4a Fam43b Cd69 Frs2 Plxna4 KIAA1147 Fxn Rab36 Map3k13 Tmem50b Col16a1 Phkg2 Ncoa1 Lamtor2 Appbp2 Mob4 Galnt2 Mapkapk2 Atxn1 Hoxc8
Lmo4 Fgfr1op2 Ldha Cldn19 Tbc1d24 Col6a6 Shc3 Bivm Nfya Mpped2 Chic1 Slc25a22 Muc4 Ostm1 Nsd2 Cul4a Tpte Rbm33 Pgr Prdm16 Tubd1 Dennd6a ZNF180 Purb Rnf150
Opcml Cdc42ep3 Plagl2 Mro Aph1b Chst13 B3gat1 Aplp2 Cmklr1 Fgb Crabp2 Sema3g Pkd1 Megf11 Otud3 Grhl2 Srl Tdp1 Tead1 Mapk9 Podnl1 Srrm3 Zmym6 C5ORF24 Tnfsf11
Cyth3 Bltp3a Arl4c Psd Ezh1 Ttpal Ints6 Yes1 Pabpc4l Asph Stk35 Stk17b Mrtfa Clic6 Thumpd3 Trim24 Sec16a Inpp5k Spats2l SERPINA1 Abcd3 C8ORF59 Mark1 Fam163a Enah
Gtf2f2 Acbd5 Ca12 Slco3a1 Cdx2 Chtf8 PRR23B Ciao1 Stat5b Tmem245 Itm2a Prelp Ctdp1 Plekhg5 Islr Chi3l1 Gucy1a1 Tbccd1 Tmc8 Wdr33 C18ORF25 Extl1 Eea1 Ric8a Dcun1d4
Kctd3 Asxl2 Phf21b Arl1 Adarb2 Tnfrsf4 Elovl5 Lamp5 Zeb1 Adamts2 Zhx3 Samtor Grip2 Gpr12 Pink1 Mical3 Sp3 Cops2 Metap2 Ppp1r12b Asb1 Ano2 Afap1 Aldh5a1 Exosc8
Nalcn Nub1 Eif4e3 Syk Enox1 Lif Lifr Rgs3 Rap1gap2 Slc27a1 Tpcn2 Casc3 Sidt1 KIAA0368 Galk2 SIAH1 Ocln Dbf4 Dstyk Emb Tmem255a Sav1 Alkal1 Mib1 Rab32 Pde4d
Sh2b3 Matn2 Klkb1 Cdk4 Zfr Nkx3-1 Srf Sec23ip Fam219b Foxo1 Nrcam Chrnb1 Rgs4 Myo16 Fnip2 Rasl11b Cyp26b1 C15ORF62 Pmp2 Adm2 Plxnc1 Tet3 Gsc Megf10 Fbxo28
Ago4 Tshz2 Atp6v1c2 Sfrp4 Il22ra2 Vps26b Dpysl5 Spag9 Pik3ip1 Mtpn Atxn7l3 Paip2b Stx1a Olfm1 Dnajc21 Swap70 Zmym5 C15ORF52 Gtf2e1 Hunk Rapgef3 Cdc40 B3galt5 Ipo7 Prkcb
Slc25a53 Dcx Entpd3 Mdga1 Tmem219 Ccs Hexa Celf1 Zbtb41 Slc16a6 Clcc1 Samd10 Ypel1 Slc24a4 Rbm12b1 Rspo3 Syt14 Pxmp4 Atp2a2 Rbfa Mlx Faf2 Mtrex Sall1 Suclg2
Synpo2l Fam3c Tmem44 Edar Scnm1 Mdfic Ccdc50 Pum2 Fhip2a Actr3 CLCA4 Nalf2 Pdzd4 Srsf3 Psmb11 Myo18b Hnrnpa2b1 Tlr7 Vcf1 Ormdl3 Il1a HCAR3 Cntd1 Arhgap5 Fchsd2
Sf1 Rcan3 Rorc Pfkfb4 ZNF248 Glra4 Evi5 Clock Prkci Tfrc Gid8 Hspa13 Arhgef28 Dsg3 Trp73 Itgb8 Adamts15 Rnf215 Bach2 Fbxo32 Cdh8 Prkag2 Cdc73 Pard3b Rprd2
Myoz2 Sh3gl2 Jade2 Hnrnpc Pcdh20 Gli2 Ddias Pim1 Slc6a6 Alg6 Synj2bp Fbln2 Cacnb2 Gzf1 Lrig1 Eloc Sptssb Cdk13 Celsr3 Adgrg6 Ablim1 Fam234b Rad54b Snx11 Edem1
Prkab2 Tsc1 Jmjd8 Ntn1 Bhlhe22 Rps6kb1 Pip4p2 Nsun4 Vma21 Optn Thrb Gpr158 Tacc1 SERPINA4 Ccdc122 Scn4b Chrac1 Spry2 Adgrg7 Pax7 Pakap Slc2a13 Phactr3 Kctd15 Col5a2
Pnkd Isx Yaf2 Eif5a2 Pak2 Adamtsl1 Kdm1b Vps13c Kalrn Kdm5b Grm5 Esr1 Cep55 Pde11a Tle4 Ncmap Galnt15 Cyb5r1 Pacs2 Glis1 Spopl Mob1b Klhdc10 Ntaq1 Setd7
Bcdin3d Kif21a Sost Ric3 Stxbp4 Tmem45b Abtb2 Zic5 Gspt1 Wwtr1 Fras1 Usp8 Egr2 Rprm Pcdh15 Api5 Arhgap19 Ifit2 Ankrd28 Rnf169 Selenot Pih1d2 Csrnp2 Ncoa6 Traf5
Rbms2 P3h2 Add2 Bend7 Clec5a Foxd3 Prrg1 Gucy1a2 Gfer Tspan14 TMEM183B Taok3 Id3 Ppara Psd3 Nphs2 Mmp12 Dap Naa15 Zkscan1 Tnfaip1 Sec24c Ankrd13a Esrp2 Jmjd6
Mgat3 Cops7b Tenm1 Lrrc4 Tlcd4 Phf20l1 Sec22c Traf6 Gcsh Ist1 Cln5 Smarce1 Def8 Hcar2 Tmod3 Npr3 Aff3 Med13 Calcr Klhdc1 Dusp16 Syt6 Slfn14 Rfwd3 Efhd2
Abhd17b Aagab Pbrm1 Mbnl2 Stim2 Tsc22d2 Efna2 Med4 Abtb3 Tbl2 Celf2 S1pr3 Slc7a14 Antxr2 Itgb3bp Arfgap3 Calml4 Ap4e1 Eral1 Islr2 Epb41l1 Nek9 Adipor2 Slc7a11 Ing3
Kif9 Mtmr14 Caprin1 Gab2 Id4 Fcho2 Pax8 Dlx3 Lrrc15 Aqp4 Bend6 Fez1 Lzts1 Lpar1 Pik3r1 Mlc1 Spsb2 Elavl2 Txndc16 Nrbp2 Msx2 Kat5 Tada3 Tmprss11e Angpt1 Vipr2
Rad18 Tmod1 Sox6 Zfyve27 Rev1 Txndc5 Pdzrn3 Tesk2 Plrg1 Rdh12 Diaph2 Atrn Hdac11 Lhfpl2 Wnt3a Cul4b Shb Il20 Tm6sf1 Heg1 Slc4a8 Zfp704 Ppp1r9a Gk Dclre1c
Armc8 Bud31 C12ORF29 Cfap206 Wscd1 Col19a1 Cnksr2 Sh3bp2 Cspg4 Hivep2 C7ORF25 Agpat3 Aldob Rapgef5 Pja1 Tnrc6b Zbtb47 Lin28b Xiap Afdn Zdhhc8 Tm2d3 Clic5 Cdh23 Eipr1
Med29 Orc1 Birc2 Prlr Mmp2 Hnrnpdl CYHR1 Chrdl1 Mip ZNF644 Lrrc58 Zfp641 Arhgef4 Megf8 Cask Fut9 Srgap2 Clgn Rtl5 Dcun1d5 Smc1a Gabarapl1 Tlcd5 Itpkb Emilin3
Syt2 Chst11 Map7d1 Pacrgl Sfrp5 Serinc1 Clip3 Eda2r Wnk1 Furin Agpat4 Fstl1 Gnl3l FAM180B Clip4 Rc3h1 Kcnf1 Ednra Prrx1 Polr3gl Vps36 Nxph2 Gtpbp10 Zdhhc20 Myo1e
Hmgb3 Itgb3 Mkrn3 Epb41l5 Gpd2 Ankrd33b Lmo3 Dck Ppp2r2d Ctc1 Klf12 Prima1 Sla Hcn4 Garem2 C3ORF70 Epm2aip1 Rassf3 Slc27a3 Panx1 Atg2b Stum Abhd5 Coro1c Fam53b
Igsf10 Cnpy1 Slc10a2 Snrpd1 Prickle2 Vps53 Camsap1 Usp13 Ptpn7 C6ORF106 Piga Men1 Gabrb2 Armcx2 Prpf38a Btbd3 Pdzk1ip1 Lcorl Pycr2 Arhgap12 ZNF444 C8ORF4 Trim25 Sco1 Kit Pirt
Ppy Plekha8 Myo5c Sema6a Samsn1 Ano1 Hp1bp3 Slain1 Sos1 Igf2bp1 Mrps16 Hps5 C5ORF30 Btg1 Vps13a Ppm1a Col17a1 Ppargc1b Ank Lca5 Tub Rora Lpgat1 Mrpl17 Rab11fip4
Ccng1 Ythdf1 Sypl1 Krtap1-5 Tom1 Has3 Spast Bpnt2 Lipa Eif4e Dlg3 Dhrs7b Foxo3 Psen1 Tecpr2 Vrtn Spock1 Btaf1 Unc5c Gfra2 Rbbp6 Atg4c Ccnt2 Ccnd2 Fgf13
Cep250 Iyd Sfxn5 Slc34a1 Cxcl9 Epha10 Plekhm3 Ippk Plpp1 St3gal4 Msantd4 Polr3f Aatk Neto1 SRRM5 Dclk1 Rhobtb1 Sucla2 Ak4 Map1b C5ORF51 Arhgap44 Rab3b Gcsam Nfat5
Ttc39b Ago1 Podxl Vwa3a Ankra2 Espnl Magi3 Bmf Dek Arhgap25 Pdlim5 Nudcd3 Wipf3 Asb4 Sgk3 Nisch Scn3b Maneal Mast3 Sult4a1 Hif1an Arhgef16 Zfp629 Rnf114 Nrip3
B4galt4 Atg16l1 Syndig1l Lyve1 Negr1 Ipcef1 Lmod3 Zfp91 Slc22a5 Nxpe3 Prkca Slc6a4 Mamdc2 Pten Syvn1 Foxn2 Cxadr Kazald1 Kank2 Isy1 Txlnb Bcorl1 Samd12 Ptprq Slitrk4
Col13a1 Dusp8 Phf3 Suco Rnf144b Impact Slc4a7 Naip1 Chd9 CDRT1 Chl1 C15ORF56 Zxda Zcchc9 Ercc6 Gp1ba Glg1 Oxsr1 Tmem88 Cd93 Mylk Fmo2 Insm1 Kdm2b Smoc1
Ccdc59 Amigo3 Atf7 F11 Zxdc Eeig2 Cd164 Mtmr6 Nr3c1 Ipo8 Neurod6 Yipf5 Tomm70a Adcy1 Kdsr Bcap29 Timcc Rnf185 Rprd1b Rnf19a Irx5 Sestd1 Wnt6 Cyp8b1 Psmd10
Itga4 SCD5 Gcnt1 Sprn Trim45 Dpyd Nfatc1 Ttc24 Shisa9 Osbpl8 Atxn7 Igfbp5 Syn2 Tceal3 Auts2 Cd2ap Ift80 Laptm5 Ptpn12 Tmem215 Phf20 Ildr2 Eri2 Kcnk15 Esyt2
Cog7 Rbmx Dmtn Hk2 Ppp2r2c Wdr64 Dnase1l2 Nfyc Six5 KIAA0408 Wiz Tusc2 Slain2 Kcnj6 Aak1 Dsel Dusp14 Nol4 Adamts6 Met Lingo4 Pygo2 Hoxa11 Pcsk9 Hs6st1
Il5ra Abr Ikzf1 Abhd6 Elac1 Stk38l Bcl6b Zfp784 Bptf Eid1 Wnt5a Slc25a32 Ncoa2 Wdr72 C11ORF87 Cbx7 Hdac9 Sdha Rnf111 Slc50a1 Ccdc117 Gorab Enpp6 Fbxl3 Npnt
Arhgap21 Gripap1 Plekhg7-ps1 Zmym2 Trp53inp1 Pld1 Zim3 Naif1 Gria2 Emx2 Mgat4a Smurf2 Ing5 Srek1ip1 Med20 Myocd Eny2 Cxcl12 Pdk1 Ahr Fads2 Chd7 Cd164l2 Anks1b Hyou1
Slc11a2 Itpr2 Dll4 Xk Kctd2 Ufsp2 Dido1 Map4k4 Kif3c Ptpn20 Raph1 Fam13b C10ORF111 Cdon Amer3 Ubxn4 Igsf9b Tnfsf4 Snx22 Tppp Hmgxb3 Erlin1 Cep135 Golga1 Itpk1
Myl10 Dynll1 Sft2d3 Spty2d1 Cyb561d1 Arnt2 Sema6d Phip Cpne3 Zfp3 Best3 Scai Dimt1 Zfp568 Marchf4 Cep41 C18ORF54 Ccser2 Tpd52l2 Frzb Fzd7 Scn2a Prune1 Brip1 Hddc2
Parva Nkx2-3 Klf16 Lsm3 ZNF229 Aspa Cert1 Mbtd1 TIGD6 Tex22 Astn1 Tmx4 H2bc21 Ect2l Dync2h1 Casp3 Tmem132b Nsd1 Rhou Aldh3b1 Igfbp4 Chd1l Mob3b Creb5 Serpinb11
Rffl Cemip Lztr1 Hint3 Trim2 Slc7a2 Gpr153 Terf2ip Slc30a8 Ino80d Rptor Agbl4 Tbc1d30 Aff2 Cebpa Luzp1 Stk4 Sdc3 Adra1a Mbp Clcn5 Nxf1 Kcnj1 Luzp2 Brwd1
Thumpd1 Tial1 Fam168b C15ORF41 Wdhd1 Htr1f Lhx6 Psmc3ip Exph5 Mog Dnajb7 Kcnn4 Cadm1 Spart Cd5l Mtcl3 Slc5a12 Gdf6 Bmp6 Map1a Ctnnbip1 Wdr35 Dusp3 Chst3 C2ORF88
Echdc1 Tmem237 Wdr59 Golga3 Arid1b Rufy1 Cntnap1 Ccdc47 Sulf1 Acvr1c Arf1 Pagr1a Slc7a8 Eif2a Ccdc93 Ssh1 Nmd3 St7l Wnk3
